Organism: Drosophila melanogaster
Source: FlyEnrichr library GO Biological Process GeneRIF
Set type: genes linked to the term through PubMed papers that mention both

Genes (9):
Myc, Lfg, spen, Su(var)205, Yif1, Mcm10, Sesn, Dronc, egr

Gene list: neuron apoptotic process (GO:0051402)
